# mitochondrial tRNA 5'-end processing

Organism: Canis lupus familiaris
Source: Gene Ontology annotations
Aspect: biological process
Evidence codes: IBA biological aspect of ancestor; IEA electronic annotation

The process in which the 5' end of a pre-tRNA molecule is converted to that of a mature tRNA in the mitochondrion.

Genes annotated directly (3):
- HSD17B10 (hydroxysteroid 17-beta dehydrogenase 10): involved in, IEA
- PRORP (protein only RNase P catalytic subunit): involved in, IBA; IEA
- TRMT10C (tRNA methyltransferase 10C, mitochondrial RNase P subunit): involved in, IBA; IEA

Identifier: GO:0097745
Parent terms: is a mitochondrial RNA 5'-end processing; is a mitochondrial tRNA processing; is a tRNA 5'-end processing
